Gene set: TRIM11
Species: Homo sapiens
Database: Enrichr library BioPlex 2017
Set type: proteins that physically interact with the named protein or belong to its complex
Resource: http://bioplex.hms.harvard.edu/

Genes (47):
- LYPLA1 (lysophospholipase 1)
- TRIM44 (TRIM family member 44)
- ZSCAN26 (zinc finger and SCAN domain containing 26)
- POGK (pogo transposable element derived with KRAB domain)
- PSMD12 (proteasome 26S subunit, non-ATPase 12)
- TBCE (tubulin folding cofactor E)
- CAMKK1 (calcium/calmodulin dependent protein kinase kinase 1)
- RPS6KA3 (ribosomal protein S6 kinase A3)
- COL18A1 (collagen type XVIII alpha 1 chain)
- BFSP2 (beaded filament structural protein 2)
- PGPEP1 (pyroglutamyl-peptidase I)
- RABGAP1 (RAB GTPase activating protein 1)
- SEPTIN10 (septin 10)
- DMRTB1 (DMRT like family B with proline rich C-terminal 1)
- EFNB3 (ephrin B3)
- IPCEF1 (interaction protein for cytohesin exchange factors 1)
- PCBP4 (poly(rC) binding protein 4)
- UBB (ubiquitin B)
- PRKAB2 (protein kinase AMP-activated non-catalytic subunit beta 2)
- MCL1 (MCL1 apoptosis regulator, BCL2 family member)
- ASB8 (ankyrin repeat and SOCS box containing 8)
- PUM1 (pumilio RNA binding family member 1)
- SELENOO (selenoprotein O)
- PRKAG1 (protein kinase AMP-activated non-catalytic subunit gamma 1)
- ZBTB44 (zinc finger and BTB domain containing 44)
- BTN3A3 (butyrophilin subfamily 3 member A3)
- PSMD7 (proteasome 26S subunit, non-ATPase 7)
- REPS1 (RALBP1 associated Eps domain containing 1)
- UBE2O (ubiquitin conjugating enzyme E2 O)
- PRKAB1 (protein kinase AMP-activated non-catalytic subunit beta 1)
- RABGAP1L (RAB GTPase activating protein 1 like)
- NUFIP2 (nuclear FMR1 interacting protein 2)
- ATP6V1F (ATPase H+ transporting V1 subunit F)
- CREB1 (cAMP responsive element binding protein 1)
- EHD4 (EH domain containing 4)
- RPS6KA2 (ribosomal protein S6 kinase A2)
- RBPMS2 (RNA binding protein, mRNA processing factor 2)
- USF1 (upstream transcription factor 1)
- RLF (RLF zinc finger)
- CLPB (ClpB family mitochondrial disaggregase)
- KDM3B (lysine demethylase 3B)
- QKI (QKI, KH domain containing RNA binding)
- LINGO2 (leucine rich repeat and Ig domain containing 2)
- NUDT9 (nudix hydrolase 9)
- KANK4 (KN motif and ankyrin repeat domains 4)
- C19orf44 (chromosome 19 open reading frame 44)
- BANP (BTG3 associated nuclear protein)
